# abnormal cardiac ganglion morphology

Organism: Mus musculus
Source: Mouse Genome Informatics, Mammalian Phenotype annotations of single-gene genotypes

any structural anomaly of the parasympathetic ganglia of the cardiac plexus between the arch of the aorta and the bifurcation of the pulmonary artery

Genes whose perturbation gives this phenotype (1):
- Ret (ret proto-oncogene): Ret<tm1Cos>/Ret<tm1Cos> PMID:10974669

Identifier: MP:0003685
Synonyms: abnormal cardiac ganglia morphology; abnormal Wrisberg ganglion morphology
Parent terms: is a abnormal parasympathetic ganglion morphology
